Organism: Homo sapiens
Source: Alliance of Genome Resources disease annotations
Evidence codes: IAGP association of genotype and phenotype

Associated genes (1):
- BMP2 (bone morphogenetic protein 2): implicated, IAGP

Disease: short stature, facial dysmorphism, and skeletal anomalies with or without cardiac anomalies 1
A syndrome characterized by distinctive facial features including midface retrusion, short upturned nose, long philtrum, high-arched or cleft palate, and variable degrees of micrognathia and dental crowding with keletal anomalies including patterning defects of the axial skeleton, characterized by 11 pairs of ribs and brachydactyly of the fifth ray that has material basis in heterozygous mutation in the BMP2 gene on chromosome 20p12.
Identifier: DOID:0060989
Synonyms: SSFSC1
Parent terms: is a autosomal dominant disease; is a Short Stature, Facial Dysmorphism, and Skeletal Anomalies with or without Cardiac Anomalies
